Organism: Homo sapiens
Source: DisGeNET, curated associations
Class: Disease or Syndrome

Associated genes (15):
- SRD5A2 (steroid 5 alpha-reductase 2): score 0.42; CTD; 1 papers
- AR (androgen receptor): score 0.40; CTD; 1 papers
- PARP1 (poly(ADP-ribose) polymerase 1): score 0.30; CTD; 1 papers
- RHOA (ras homolog family member A): score 0.30; CTD; 1 papers
- ABCC2 (ATP binding cassette subfamily C member 2): score 0.30; CTD; 1 papers
- CRH (corticotropin releasing hormone): score 0.30; CTD; 1 papers
- MTHFR (methylenetetrahydrofolate reductase): score 0.30; CTD; 1 papers
- PRKAR1A (protein kinase cAMP-dependent type I regulatory subunit alpha): score 0.30; CTD; 1 papers
- SUPV3L1 (Suv3 like RNA helicase): score 0.30; CTD; 1 papers
- VDR (vitamin D receptor): score 0.30; CTD; 2 papers
- ZFP36 (ZFP36 zinc finger CCCH-type): score 0.30; CTD; 1 papers
- TNFRSF10A (TNF receptor superfamily member 10a): score 0.30; CTD; 1 papers
- BRD4 (bromodomain containing 4): score 0.30; CTD; 1 papers
- ZDHHC13 (zDHHC palmitoyltransferase 13): score 0.30; CTD; 1 papers
- HR (HR lysine demethylase and nuclear receptor corepressor): score 0.30; CTD; 1 papers

Disease: Androgenetic Alopecia
UMLS: C0162311
